GO term: negative regulation of immature T cell proliferation in thymus
Species: Sus scrofa
Database: Gene Ontology annotations
Description: Any process that stops, prevents, or reduces the frequency, rate or extent of immature T cell proliferation in the thymus.
Identifier: GO:0033088
Synonyms: negative regulation of thymic T cell proliferation; negative regulation of thymocyte cell proliferation; negative regulation of thymocyte proliferation
Parent terms: is a regulation of immature T cell proliferation in thymus; is a negative regulation of T cell differentiation in thymus; is a negative regulation of immature T cell proliferation
Regulates: negatively regulates immature T cell proliferation in thymus
Aspect: biological process
Evidence codes: IEA electronic annotation

Genes annotated directly (2):
- TMEM131L (transmembrane 131 like): involved in, IEA
- IHH (Indian hedgehog signaling molecule): involved in, IEA
